Gene set: biliverdin
Organism: Homo sapiens
Source: Harmonizome dataset GeneRIF Biological Term Annotations
Set type: biological term
Association: gene-biological term associations from literature-supported statements describing functions of genes
Measurement: association by literature curation
A linear tetrapyrrole produced in the reticuloendothelial system by the first step of heme degradation, catalysed by heme oxygenase. (Chemical Entities of Biological Interest Ontology, CHEBI_17033)

Genes (10):
- ALB (albumin)
- ATF2 (activating transcription factor 2)
- BLVRA (biliverdin reductase A)
- ELK1 (ETS transcription factor ELK1)
- HMOX1 (heme oxygenase 1)
- MAPK1 (mitogen-activated protein kinase 1)
- NOS2 (nitric oxide synthase 2)
- ORM1 (orosomucoid 1)
- PRKCD (protein kinase C delta)
- PTGDS (prostaglandin D2 synthase)
